Organism: Homo sapiens
Source: Harmonizome dataset COMPARTMENTS Text-mining Protein Localization Evidence Scores
Set type: cellular component
Association: protein-cellular component associations from automated text-mining of biomedical literature
Measurement: association by text-mining

Genes (75):
- CYP26A1 (cytochrome P450 family 26 subfamily A member 1)
- SPX (spexin hormone)
- BFSP2 (beaded filament structural protein 2)
- ATP5PO (ATP synthase peripheral stalk subunit OSCP)
- ATP5F1E (ATP synthase F1 subunit epsilon)
- TXN (thioredoxin)
- DNAH8 (dynein axonemal heavy chain 8)
- MGAM (maltase-glucoamylase)
- AIP (AHR interacting HSP90 co-chaperone)
- FKBP2 (FKBP prolyl isomerase 2)
- TGM1 (transglutaminase 1)
- CARS1 (cysteinyl-tRNA synthetase 1)
- SPMAP2 (sperm microtubule associated protein 2)
- DECR1 (2,4-dienoyl-CoA reductase 1)
- HOXC6 (homeobox C6)
- CGA (glycoprotein hormones, alpha polypeptide)
- YME1L1 (YME1 like 1 ATPase)
- CACNB4 (calcium voltage-gated channel auxiliary subunit beta 4)
- NVL (nuclear VCP like)
- NPDC1 (neural proliferation, differentiation and control 1)
- UQCRFS1 (ubiquinol-cytochrome c reductase, Rieske iron-sulfur polypeptide 1)
- PGAP3 (post-GPI attachment to proteins phospholipase 3)
- SKIC2 (SKI2 subunit of superkiller complex)
- ARPP21 (cAMP regulated phosphoprotein 21)
- EFS (embryonal Fyn-associated substrate)
- DRAP1 (DR1 associated protein 1)
- RNH1 (ribonuclease/angiogenin inhibitor 1)
- PLOD1 (procollagen-lysine,2-oxoglutarate 5-dioxygenase 1)
- SAMHD1 (SAM and HD domain containing deoxynucleoside triphosphate triphosphohydrolase 1)
- PDCL3 (phosducin like 3)
- FBLIM1 (filamin binding LIM protein 1)
- GPR152 (G protein-coupled receptor 152)
- RBBP9 (RB binding protein 9, serine hydrolase)
- ATP5PF (ATP synthase peripheral stalk subunit F6)
- ATP11A (ATPase phospholipid transporting 11A)
- OVGP1 (oviductal glycoprotein 1)
- CNDP2 (carnosine dipeptidase 2)
- SIX2 (SIX homeobox 2)
- CFAP410 (cilia and flagella associated protein 410)
- SRI (sorcin)
- RPS18P12 (ribosomal protein S18 pseudogene 12)
- NCF4 (neutrophil cytosolic factor 4)
- RPS18 (ribosomal protein S18)
- YJU2B (YJU2 splicing factor homolog B)
- ZNF79 (zinc finger protein 79)
- FES (FES proto-oncogene, tyrosine kinase)
- SLC26A6 (solute carrier family 26 member 6)
- CA1 (carbonic anhydrase 1)
- NADK (NAD kinase)
- PIF1 (PIF1 5'-to-3' DNA helicase)
- CPLX1 (complexin 1)
- ADH1A (alcohol dehydrogenase 1A (class I), alpha polypeptide)
- ATP5IF1 (ATP synthase inhibitory factor subunit 1)
- LHB (luteinizing hormone subunit beta)
- NFYB (nuclear transcription factor Y subunit beta)
- CHL1 (cell adhesion molecule L1 like)
- FBP1 (fructose-bisphosphatase 1)
- SCX (scleraxis bHLH transcription factor)
- MDH1 (malate dehydrogenase 1)
- NFYA (nuclear transcription factor Y subunit alpha)
- MSH2 (mutS homolog 2)
- CDSN (corneodesmosin)
- ADAMTS2 (ADAM metallopeptidase with thrombospondin type 1 motif 2)
- SLC27A1 (solute carrier family 27 member 1)
- SOD2 (superoxide dismutase 2)
- ACKR5 (atypical chemokine receptor 5)
- RPS2 (ribosomal protein S2)
- GLDC (glycine decarboxylase)
- NBPF10 (NBPF member 10)
- PIN1 (peptidylprolyl cis/trans isomerase, NIMA-interacting 1)
- PYGB (glycogen phosphorylase B)
- PYGL (glycogen phosphorylase L)
- TES (testin LIM domain protein)
- PYGM (glycogen phosphorylase, muscle associated)
- ALB (albumin)

Gene set: plastid thylakoid
Any thylakoid within a plastid. (Gene Ontology, GO_0031976)
